MP:0002074 abnormal hair texture
Mus musculus, Enrichr library MGI Mammalian Phenotype 2017

Set type: genes associated with a phenotype

Genes (20):
Arpc4, Dsp, C8ORF44-SGK3, Gata3, Foxq1, Tgm3, Atp7a, Edar, Cers4, Il2rb, Supt7l, Egfr, Edaradd, Rad18, Sgsh, Eda, Acd, Krt25, Dsg4, Ide
